Disease: ataxia-telangiectasia-like disorder 1
Species: Rattus norvegicus
Database: Alliance of Genome Resources disease annotations
Description: An autosomal recessive cerebellar ataxia that is characterized clinically by progressive cerebellar degeneration resulting in ataxia and oculomotor apraxia and that has material basis in homozygous or compound heterozygous mutation in the MRE11A gene (MRE11) on chromosome 11q21.
Identifier: DOID:0081384
Synonyms: ATLD1; MRE11-RELATED CONDITION
Parent terms: is a Ataxia Telangiectasia Like Disorder
Evidence codes: IEA electronic annotation

Associated genes (1):
- Mre11 (MRE11 double strand break repair nuclease): implicated via orthology, IEA based on MRE11 (Hsa), mre11 (Dme)
